microRNA set: MAP2K6
Species: Homo sapiens
Database: miEAA, NPInter mature

microRNAs (1):
hsa-miR-382-5p
